Organism: Rattus norvegicus
Source: miRDB v6.0
Method: targets predicted by MirTarget, scored from 50 to 100; a score above 80 is most likely real

Predicted targets, score 80 to 90 (20):
Pcgf6l1, Tm4sf20, Asah1, Nphs1, Slfn4, Cacul1, Kctd9, Plk4, Serpinb5, Apc2, Tmem129, Negr1, Rag2, Chrm3, Slc16a1, Capzb, Lhcgr, Ube2j1, Pds5b, Eif2s3y

Predicted targets, score 90 to 100 (4):
- Ndufs4 (NADH:ubiquinone oxidoreductase subunit S4)
- Nutf2 (nuclear transport factor 2)
- Opcml (opioid binding protein/cell adhesion molecule-like)
- Phyhipl (phytanoyl-CoA 2-hydroxylase interacting protein-like)

microRNA: rno-miR-376a-5p
